microRNA set: ubiquitin ligase activator activity (GO:1990757)
Species: Rattus norvegicus
Database: miEAA, GO Annotations indirect mature

microRNAs (2):
- rno-miR-221-3p
- rno-miR-222-3p
